Organism: Schizosaccharomyces pombe
Source: PomBase single-locus phenotype annotations

Genes whose perturbation gives this phenotype (4):
- arp3 (ARP2/3 actin-organizing complex actin-related protein subunit Arp3): arp3-c1 (amino_acid_mutation, Not assayed or wild type, microscopy) PMID:11231572
- cdc12 (cytokinetic formin Cdc12): cdc12-299 (amino_acid_deletion_and_mutation, Not assayed or wild type, Enzyme assay data) PMID:24127216; cdc12-112 (amino_acid_mutation, Not assayed or wild type, Enzyme assay data) PMID:24127216
- hob1 (BAR adaptor protein Hob1): hob1+ (wild_type, Overexpression, microscopy) PMID:15615784
- nak1 (PAK-like kinase Nak1): nak1+ (wild_type, Knockdown, microscopy) PMID:15615784

Phenotype: abolished actin filament polymerization
A cytokinesis phenotype observed in the vegetative growth phase of the life cycle in which the assembly of actin filaments from actin monomers does not occur.
Identifier: FYPO:0003000
Synonyms: abolished actin filament polymerisation; abolished actin filament polymerization during vegetative growth; actin filament polymerization abolished
Parent terms: is a abnormal actin filament organization during vegetative growth
